# mRNA processing WP123

Organism: Caenorhabditis elegans
Source: WormEnrichr library WikiPathways 2018
Set type: genes taking part in a curated pathway

Genes (79):
- ama-1 (DNA-directed RNA polymerase II subunit RPB1)
- bath-43
- cel-1 (mRNA guanylyltransferase)
- cfim-1 (Cleavage and polyadenylation specificity factor subunit 5)
- clpf-1 (Clp1 C-terminal domain-containing protein;Protein clpf-1)
- cpf-1 (Cleavage stimulation factor 50 kDa subunit)
- cpf-2 (RRM domain-containing protein)
- cpsf-1 (Cleavage/polyadenylation specificity factor A subunit C-terminal domain-containing protein;putative cleavage and polyadenylation specificity factor subunit 1)
- cpsf-2 (putative cleavage and polyadenylation specificity factor subunit 2)
- cpsf-3 (Cleavage and polyadenylation specificity factor subunit 3)
- cpsf-4 (Cleavage and polyadenylation specificity factor subunit 4)
- dcr-1 (Death-promoting deoxyribonuclease)
- ddx-15 (Pre-mRNA-splicing factor ATP-dependent RNA helicase ddx-15;RNA helicase)
- dnj-30 (J domain-containing protein)
- eftu-2 (Tr-type G domain-containing protein)
- etr-1 (RRM domain-containing protein)
- F28C1.1 (Suppressor of white apricot N-terminal domain-containing protein)
- fust-1 (RNA-binding protein FUS)
- gut-2 (U6 snRNA-associated Sm-like protein LSm2)
- him-1 (Structural maintenance of chromosomes protein 1)
- hrpf-2 (RRM domain-containing protein)
- hrpl-1 (RRM domain-containing protein)
- hrpr-1 (RRM domain-containing protein)
- lsm-7 (U6 snRNA-associated Sm-like protein LSm7)
- madd-3 (Protein kinase domain-containing protein;putative dual specificity protein kinase madd-3)
- mog-1 (putative pre-mRNA-splicing factor ATP-dependent RNA helicase mog-1)
- mog-2 (putative U2 small nuclear ribonucleoprotein A')
- mog-4 (putative pre-mRNA-splicing factor ATP-dependent RNA helicase mog-4)
- mog-5 (putative pre-mRNA-splicing factor ATP-dependent RNA helicase mog-5)
- ncbp-1 (Nuclear cap-binding protein subunit 1)
- nxf-1 (Nuclear RNA export factor 1)
- pabp-2 (RRM domain-containing protein)
- pap-3 (Poly(A) polymerase)
- phf-5 (PHD finger-like domain-containing protein 5A)
- prmt-1 (Protein arginine N-methyltransferase 1)
- prp-17 (Pre-mRNA-processing factor 17)
- prp-21 (uncharacterized protein)
- prp-3 (U4/U6 small nuclear ribonucleoprotein Prp3)
- prp-4 (Pre-mRNA processing factor 4 (PRP4)-like domain-containing protein)
- prp-6 (Pre-mRNA-processing factor 6)
- prp-8 (Pre-mRNA-splicing factor 8 homolog)
- prp-9 (Matrin-type domain-containing protein)
- prpf-4 (Serine/threonine-protein kinase PRP4 homolog)
- ptb-1 (RRM domain-containing protein)
- rbm-17 (Splicing factor 45)
- rbm-39 (RRM domain-containing protein)
- rbm-5 (RNA-binding protein 5)
- repo-1 (Splicing factor 3A subunit 2)
- rha-1 (ATP-dependent RNA helicase A;RNA helicase)
- rnp-2 (RRM domain-containing protein)
- rnp-3 (RRM domain-containing protein)
- rnp-7 (U1 small nuclear ribonucleoprotein 70 kDa)
- rsp-1 (putative splicing factor, arginine/serine-rich 1)
- rsp-2 (putative splicing factor, arginine/serine-rich 2)
- rsp-3 (putative splicing factor, arginine/serine-rich 3)
- rsp-4 (putative splicing factor, arginine/serine-rich 4)
- rsp-6 (putative splicing factor, arginine/serine-rich 6)
- rsp-7 (putative splicing factor, arginine/serine-rich 7)
- rsr-1 (PWI domain-containing protein)
- sftb-1 (Splicing factor 3B subunit 1 domain-containing protein)
- sftb-2 (PSP proline-rich domain-containing protein)
- snr-1 (Small nuclear ribonucleoprotein Sm D3)
- snr-3 (Sm domain-containing protein;putative small nuclear ribonucleoprotein Sm D1)
- snr-4 (putative small nuclear ribonucleoprotein Sm D2)
- snr-5 (putative small nuclear ribonucleoprotein F)
- snr-6 (putative small nuclear ribonucleoprotein E)
- snr-7 (putative small nuclear ribonucleoprotein G)
- snrp-40.1 (U5 small nuclear ribonucleoprotein 40 kDa protein)
- spt-5 (Transcription elongation factor SPT5)
- suf-1 (Suppressor of forked domain-containing protein)
- sup-46 (RRM domain-containing protein)
- tag-72 (mRNA cap guanine-N(7) methyltransferase)
- teg-1 (GYF domain-containing protein)
- teg-4 (Splicing factor 3B subunit 3)
- tmed-10 (GOLD domain-containing protein)
- uaf-1 (Splicing factor U2AF 65 kDa subunit)
- unc-75 (RRM domain-containing protein)
- xrn-2 (5'-3' exoribonuclease 2 homolog)
- Y55F3BR.1 (ATP-dependent RNA helicase DDX1)
